GOBP_NEGATIVE_REGULATION_OF_PROTEIN_CONTAINING_COMPLEX_ASSEMBLY
Mus musculus, MSigDB 2026.2.Mm, GO biological process

negative regulation of protein-containing complex assembly

Exact source: GO:0031333

Members (155):
Abhd17a, Abhd8, Add1, Add2, Add3, Aida, Akain1, Ankrd27, Arfgef1, Arhgef2, Arhgef7, Arpc2, Avil, Bbs4, Birc2, Capg, Capn1, Capza1, Capza1b, Capza2, Capza3, Capzb, Carmil1, Carmil2, Cdc42,
Cdh5, Cfl1, Cldn7, Clip3, Clu, Cptp, Cracd, Crbn, Cryab, Csnk1a1, Ctnnbip1, Cyrib, Dact1, Ddx3x, Dkk1, Dnajc15, Dyrk1a, Eif4ebp1, Eml2, Ep300, Eps8, Evl, Fam120a, Fbxl2, Fhod3,
Fkbp4, Flii, Gba1, Gsk3b, Gsn, Hdac6, Hip1r, Hmgb1, Hsf1, Hspa5, Hspa8, Ifi207, Igtp, Inpp5j, Irgm1, Irgm2, Isl1, Jam3, Jmjd6, Kank1, Kank2, Kank3, Kank4, Kif14, Lamp2,
Lcmt1, Lefty1, Lmo4, Lmod1, Lmod2, Lmod3, Map2, Map3k7, Mapre1, Mefv, Mkks, Mtpn, Myadm, Nlrc3, Nol3, Nop53, Ogt, Oprd1, Park7, Pecam1, Pex5, Pfn2, Prkcd, Prkcz, Prrt2,
Psen2, Ptger4, Raf1, Rdx, Riok3, Rpl13a, Scin, Sgk1, Sirt2, Slit2, Snca, Sorl1, Sost, Sox9, Src, Ssh1, Ssh2, Ssh3, Stmn1, Stmn2, Stxbp1, Svil, Svip, Syt11, Tbcd,
Tfip11, Thra, Tlr2, Tmc8, Tmod1, Tmod2, Tmod3, Tmod4, Tmsb15b2, Tmsb4x, Tpm1, Traf3ip1, Trem2, Trim11, Trim30a, Trim31, Trim65, Trim9, Tubb4a, Twf1, Twf2, Ulk1, Vdac2, Vil1, Vill,
Vps35, Xaf1, Zdhhc12, Zfp827, Znfx1
